Trismus
Homo sapiens, Enrichr library DisGeNET

Set type: genes associated with a disease
Resource: https://www.disgenet.org

Genes (11):
BCHE EDNRA GBA1 HSPG2 LIFR MYH8 MYMK PHGDH PSAT1 SF3B4 TGFB1
